microRNA set: ESR1
Species: Homo sapiens
Database: miEAA, TransmiR Transcription factors precursor

microRNAs (1167):
hsa-let-7a-1, hsa-let-7a-2, hsa-let-7a-3, hsa-let-7b, hsa-let-7c, hsa-let-7d, hsa-let-7f-1, hsa-let-7f-2, hsa-let-7g, hsa-let-7i, hsa-mir-1-1, hsa-mir-1-2, hsa-mir-100, hsa-mir-101-1, hsa-mir-101-2, hsa-mir-10226, hsa-mir-10392, hsa-mir-10393, hsa-mir-10394, hsa-mir-10395, hsa-mir-10396a, hsa-mir-10397, hsa-mir-10398, hsa-mir-10399, hsa-mir-103a-1,
hsa-mir-10400, hsa-mir-105-1, hsa-mir-105-2, hsa-mir-10522, hsa-mir-10523, hsa-mir-10525, hsa-mir-10526, hsa-mir-106a, hsa-mir-106b, hsa-mir-107, hsa-mir-10a, hsa-mir-11181, hsa-mir-11399, hsa-mir-11401, hsa-mir-1178, hsa-mir-1180, hsa-mir-1181, hsa-mir-1182, hsa-mir-1184-1, hsa-mir-1184-2, hsa-mir-1184-3, hsa-mir-1185-1, hsa-mir-1185-2, hsa-mir-1199, hsa-mir-1200,
hsa-mir-1203, hsa-mir-1207, hsa-mir-1208, hsa-mir-12114, hsa-mir-12115, hsa-mir-12116, hsa-mir-12117, hsa-mir-12118, hsa-mir-12119, hsa-mir-12122, hsa-mir-12124, hsa-mir-12127, hsa-mir-12132, hsa-mir-12135, hsa-mir-12136, hsa-mir-1224, hsa-mir-1225, hsa-mir-1226, hsa-mir-1227, hsa-mir-1228, hsa-mir-1229, hsa-mir-1233-1, hsa-mir-1233-2, hsa-mir-1234, hsa-mir-1237,
hsa-mir-1238, hsa-mir-1243, hsa-mir-1244-1, hsa-mir-1244-4, hsa-mir-1245a, hsa-mir-1245b, hsa-mir-1247, hsa-mir-1248, hsa-mir-1249, hsa-mir-1251, hsa-mir-1252, hsa-mir-1255a, hsa-mir-125b-1, hsa-mir-125b-2, hsa-mir-126, hsa-mir-1264, hsa-mir-1266, hsa-mir-1267, hsa-mir-1268a, hsa-mir-1268b, hsa-mir-127, hsa-mir-1271, hsa-mir-1273c, hsa-mir-1275, hsa-mir-1276,
hsa-mir-1278, hsa-mir-128-1, hsa-mir-1282, hsa-mir-1284, hsa-mir-1286, hsa-mir-1287, hsa-mir-1288, hsa-mir-1289-2, hsa-mir-129-1, hsa-mir-1290, hsa-mir-1291, hsa-mir-1292, hsa-mir-1293, hsa-mir-1294, hsa-mir-1296, hsa-mir-1298, hsa-mir-1301, hsa-mir-1302-1, hsa-mir-1302-10, hsa-mir-1302-11, hsa-mir-1302-2, hsa-mir-1302-3, hsa-mir-1302-4, hsa-mir-1302-5, hsa-mir-1302-6,
hsa-mir-1302-7, hsa-mir-1302-9, hsa-mir-1303, hsa-mir-1306, hsa-mir-1307, hsa-mir-130a, hsa-mir-132, hsa-mir-1322, hsa-mir-133a-1, hsa-mir-1343, hsa-mir-135b, hsa-mir-137, hsa-mir-138-1, hsa-mir-139, hsa-mir-140, hsa-mir-141, hsa-mir-142, hsa-mir-143, hsa-mir-145, hsa-mir-1469, hsa-mir-1470, hsa-mir-147b, hsa-mir-148b, hsa-mir-149, hsa-mir-150,
hsa-mir-151a, hsa-mir-151b, hsa-mir-152, hsa-mir-153-1, hsa-mir-153-2, hsa-mir-1537, hsa-mir-1538, hsa-mir-155, hsa-mir-15a, hsa-mir-16-1, hsa-mir-17, hsa-mir-181a-1, hsa-mir-181b-1, hsa-mir-181c, hsa-mir-181d, hsa-mir-1825, hsa-mir-183, hsa-mir-184, hsa-mir-1843, hsa-mir-185, hsa-mir-186, hsa-mir-187, hsa-mir-188, hsa-mir-18a, hsa-mir-18b,
hsa-mir-1908, hsa-mir-1909, hsa-mir-190a, hsa-mir-190b, hsa-mir-191, hsa-mir-1910, hsa-mir-1911, hsa-mir-1912, hsa-mir-1913, hsa-mir-1914, hsa-mir-1915, hsa-mir-192, hsa-mir-193a, hsa-mir-193b, hsa-mir-194-2, hsa-mir-195, hsa-mir-196a-1, hsa-mir-196a-2, hsa-mir-196b, hsa-mir-1976, hsa-mir-199a-1, hsa-mir-199a-2, hsa-mir-19a, hsa-mir-19b-1, hsa-mir-19b-2,
hsa-mir-200a, hsa-mir-200b, hsa-mir-200c, hsa-mir-202, hsa-mir-203a, hsa-mir-203b, hsa-mir-2052, hsa-mir-2054, hsa-mir-20a, hsa-mir-20b, hsa-mir-21, hsa-mir-210, hsa-mir-211, hsa-mir-2110, hsa-mir-2114, hsa-mir-2116, hsa-mir-2117, hsa-mir-212, hsa-mir-214, hsa-mir-218-1, hsa-mir-218-2, hsa-mir-22, hsa-mir-221, hsa-mir-222, hsa-mir-2276,
hsa-mir-2277, hsa-mir-2278, hsa-mir-2355, hsa-mir-2392, hsa-mir-23a, hsa-mir-23b, hsa-mir-24-1, hsa-mir-24-2, hsa-mir-2467, hsa-mir-25, hsa-mir-2681, hsa-mir-2682, hsa-mir-26a-1, hsa-mir-26b, hsa-mir-27a, hsa-mir-27b, hsa-mir-28, hsa-mir-2861, hsa-mir-296, hsa-mir-298, hsa-mir-29b-2, hsa-mir-29c, hsa-mir-301a, hsa-mir-3064, hsa-mir-3065,
hsa-mir-3074, hsa-mir-30a, hsa-mir-30b, hsa-mir-3115, hsa-mir-3116-1, hsa-mir-3116-2, hsa-mir-3120, hsa-mir-3121, hsa-mir-3122, hsa-mir-3124, hsa-mir-3125, hsa-mir-3126, hsa-mir-3127, hsa-mir-3128, hsa-mir-3130-1, hsa-mir-3130-2, hsa-mir-3131, hsa-mir-3132, hsa-mir-3133, hsa-mir-3134, hsa-mir-3135a, hsa-mir-3137, hsa-mir-3139, hsa-mir-3141, hsa-mir-3143,
hsa-mir-3145, hsa-mir-3146, hsa-mir-3147, hsa-mir-3148, hsa-mir-3150a, hsa-mir-3150b, hsa-mir-3151, hsa-mir-3153, hsa-mir-3155a, hsa-mir-3155b, hsa-mir-3156-2, hsa-mir-3156-3, hsa-mir-3158-1, hsa-mir-3158-2, hsa-mir-3159, hsa-mir-3160-1, hsa-mir-3161, hsa-mir-3162, hsa-mir-3163, hsa-mir-3164, hsa-mir-3165, hsa-mir-3167, hsa-mir-3168, hsa-mir-3170, hsa-mir-3173,
hsa-mir-3174, hsa-mir-3175, hsa-mir-3176, hsa-mir-3177, hsa-mir-3179-1, hsa-mir-3179-2, hsa-mir-3179-3, hsa-mir-3179-4, hsa-mir-3180-1, hsa-mir-3180-2, hsa-mir-3180-3, hsa-mir-3180-5, hsa-mir-3182, hsa-mir-3183, hsa-mir-3185, hsa-mir-3188, hsa-mir-3189, hsa-mir-3191, hsa-mir-3192, hsa-mir-3193, hsa-mir-3194, hsa-mir-3196, hsa-mir-3197, hsa-mir-3198-2, hsa-mir-3199-2,
hsa-mir-32, hsa-mir-3200, hsa-mir-3202-2, hsa-mir-320b-1, hsa-mir-320b-2, hsa-mir-320e, hsa-mir-324, hsa-mir-326, hsa-mir-330, hsa-mir-335, hsa-mir-337, hsa-mir-338, hsa-mir-339, hsa-mir-33a, hsa-mir-33b, hsa-mir-342, hsa-mir-345, hsa-mir-346, hsa-mir-34a, hsa-mir-34b, hsa-mir-34c, hsa-mir-3529, hsa-mir-3605, hsa-mir-3609, hsa-mir-361,
hsa-mir-3610, hsa-mir-3611, hsa-mir-3613, hsa-mir-3614, hsa-mir-3615, hsa-mir-3618, hsa-mir-3619, hsa-mir-362, hsa-mir-3621, hsa-mir-3622a, hsa-mir-3622b, hsa-mir-363, hsa-mir-3648-2, hsa-mir-3649, hsa-mir-3651, hsa-mir-3652, hsa-mir-3654, hsa-mir-3655, hsa-mir-3657, hsa-mir-3658, hsa-mir-365a, hsa-mir-365b, hsa-mir-3662, hsa-mir-3663, hsa-mir-3665,
hsa-mir-3666, hsa-mir-3670-1, hsa-mir-3670-2, hsa-mir-3670-3, hsa-mir-3671, hsa-mir-3677, hsa-mir-3678, hsa-mir-3680-1, hsa-mir-3680-2, hsa-mir-3684, hsa-mir-3686, hsa-mir-3688-1, hsa-mir-3688-2, hsa-mir-369, hsa-mir-3691, hsa-mir-3692, hsa-mir-370, hsa-mir-3714, hsa-mir-374a, hsa-mir-374b, hsa-mir-375, hsa-mir-378h, hsa-mir-378i, hsa-mir-381, hsa-mir-383,
hsa-mir-3908, hsa-mir-3909, hsa-mir-3911, hsa-mir-3912, hsa-mir-3913-1, hsa-mir-3913-2, hsa-mir-3914-2, hsa-mir-3916, hsa-mir-3919, hsa-mir-3920, hsa-mir-3921, hsa-mir-3922, hsa-mir-3925, hsa-mir-3926-1, hsa-mir-3929, hsa-mir-3934, hsa-mir-3935, hsa-mir-3936, hsa-mir-3938, hsa-mir-3939, hsa-mir-3940, hsa-mir-3941, hsa-mir-3942, hsa-mir-3943, hsa-mir-3960,
hsa-mir-3972, hsa-mir-3973, hsa-mir-3978, hsa-mir-409, hsa-mir-410, hsa-mir-412, hsa-mir-421, hsa-mir-422a, hsa-mir-423, hsa-mir-425, hsa-mir-4251, hsa-mir-4252, hsa-mir-4253, hsa-mir-4254, hsa-mir-4256, hsa-mir-4257, hsa-mir-4258, hsa-mir-4259, hsa-mir-4260, hsa-mir-4263, hsa-mir-4266, hsa-mir-4267, hsa-mir-4269, hsa-mir-4274, hsa-mir-4279,
hsa-mir-4281, hsa-mir-4282, hsa-mir-4284, hsa-mir-4287, hsa-mir-4291, hsa-mir-4292, hsa-mir-4293, hsa-mir-4295, hsa-mir-4296, hsa-mir-4298, hsa-mir-4299, hsa-mir-4302, hsa-mir-4304, hsa-mir-4306, hsa-mir-4307, hsa-mir-4308, hsa-mir-431, hsa-mir-4312, hsa-mir-4313, hsa-mir-4316, hsa-mir-4319, hsa-mir-4320, hsa-mir-4322, hsa-mir-4323, hsa-mir-4324,
hsa-mir-4326, hsa-mir-4328, hsa-mir-433, hsa-mir-4420, hsa-mir-4421, hsa-mir-4422, hsa-mir-4424, hsa-mir-4425, hsa-mir-4428, hsa-mir-4429, hsa-mir-4434, hsa-mir-4435-2, hsa-mir-4436b-1, hsa-mir-4438, hsa-mir-4439, hsa-mir-4440, hsa-mir-4441, hsa-mir-4442, hsa-mir-4443, hsa-mir-4446, hsa-mir-4447, hsa-mir-4448, hsa-mir-4450, hsa-mir-4452, hsa-mir-4457,
hsa-mir-4460, hsa-mir-4463, hsa-mir-4467, hsa-mir-4470, hsa-mir-4471, hsa-mir-4472-1, hsa-mir-4472-2, hsa-mir-4473, hsa-mir-4474, hsa-mir-4476, hsa-mir-4477b, hsa-mir-4478, hsa-mir-4479, hsa-mir-448, hsa-mir-4480, hsa-mir-4481, hsa-mir-4483, hsa-mir-4485, hsa-mir-4488, hsa-mir-4492, hsa-mir-4494, hsa-mir-4495, hsa-mir-4498, hsa-mir-449a, hsa-mir-449b,
hsa-mir-449c, hsa-mir-4500, hsa-mir-4504, hsa-mir-4505, hsa-mir-4506, hsa-mir-4507, hsa-mir-4511, hsa-mir-4512, hsa-mir-4513, hsa-mir-4515, hsa-mir-4517, hsa-mir-4518, hsa-mir-4519, hsa-mir-4520-1, hsa-mir-4520-2, hsa-mir-4521, hsa-mir-4525, hsa-mir-4526, hsa-mir-4527, hsa-mir-4528, hsa-mir-4529, hsa-mir-4530, hsa-mir-4531, hsa-mir-4535, hsa-mir-4536-2,
hsa-mir-4537, hsa-mir-4538, hsa-mir-4539, hsa-mir-454, hsa-mir-4540, hsa-mir-455, hsa-mir-4633, hsa-mir-4634, hsa-mir-4637, hsa-mir-4639, hsa-mir-4640, hsa-mir-4641, hsa-mir-4642, hsa-mir-4643, hsa-mir-4644, hsa-mir-4645, hsa-mir-4647, hsa-mir-4648, hsa-mir-4651, hsa-mir-4652, hsa-mir-4653, hsa-mir-4654, hsa-mir-4655, hsa-mir-4656, hsa-mir-4658,
hsa-mir-4660, hsa-mir-4662b, hsa-mir-4663, hsa-mir-4664, hsa-mir-4665, hsa-mir-4666a, hsa-mir-4666b, hsa-mir-4667, hsa-mir-4668, hsa-mir-4669, hsa-mir-4671, hsa-mir-4672, hsa-mir-4673, hsa-mir-4674, hsa-mir-4677, hsa-mir-4680, hsa-mir-4681, hsa-mir-4683, hsa-mir-4684, hsa-mir-4685, hsa-mir-4686, hsa-mir-4687, hsa-mir-4688, hsa-mir-4690, hsa-mir-4691,
hsa-mir-4692, hsa-mir-4695, hsa-mir-4698, hsa-mir-4699, hsa-mir-4706, hsa-mir-4708, hsa-mir-4710, hsa-mir-4712, hsa-mir-4713, hsa-mir-4714, hsa-mir-4715, hsa-mir-4716, hsa-mir-4721, hsa-mir-4722, hsa-mir-4724, hsa-mir-4725, hsa-mir-4726, hsa-mir-4727, hsa-mir-4728, hsa-mir-4729, hsa-mir-4731, hsa-mir-4734, hsa-mir-4736, hsa-mir-4737, hsa-mir-4738,
hsa-mir-4739, hsa-mir-4740, hsa-mir-4741, hsa-mir-4742, hsa-mir-4743, hsa-mir-4744, hsa-mir-4745, hsa-mir-4746, hsa-mir-4747, hsa-mir-4748, hsa-mir-4749, hsa-mir-4750, hsa-mir-4751, hsa-mir-4753, hsa-mir-4754, hsa-mir-4755, hsa-mir-4756, hsa-mir-4757, hsa-mir-4758, hsa-mir-4760, hsa-mir-4761, hsa-mir-4762, hsa-mir-4763, hsa-mir-4764, hsa-mir-4766,
hsa-mir-4767, hsa-mir-4768, hsa-mir-4771-1, hsa-mir-4771-2, hsa-mir-4774, hsa-mir-4776-1, hsa-mir-4777, hsa-mir-4779, hsa-mir-4781, hsa-mir-4784, hsa-mir-4785, hsa-mir-4786, hsa-mir-4787, hsa-mir-4789, hsa-mir-4790, hsa-mir-4793, hsa-mir-4796, hsa-mir-4798, hsa-mir-4799, hsa-mir-4801, hsa-mir-4802, hsa-mir-4804, hsa-mir-483, hsa-mir-484, hsa-mir-486-1,
hsa-mir-486-2, hsa-mir-487b, hsa-mir-489, hsa-mir-490, hsa-mir-491, hsa-mir-497, hsa-mir-4999, hsa-mir-499a, hsa-mir-5001, hsa-mir-5002, hsa-mir-5003, hsa-mir-5004, hsa-mir-5008, hsa-mir-5009, hsa-mir-500a, hsa-mir-500b, hsa-mir-501, hsa-mir-5010, hsa-mir-502, hsa-mir-504, hsa-mir-5047, hsa-mir-505, hsa-mir-508, hsa-mir-5087, hsa-mir-5088,
hsa-mir-5089, hsa-mir-5090, hsa-mir-5091, hsa-mir-5092, hsa-mir-5093, hsa-mir-5094, hsa-mir-517a, hsa-mir-5187, hsa-mir-5188, hsa-mir-5189, hsa-mir-518c, hsa-mir-5190, hsa-mir-5191, hsa-mir-5193, hsa-mir-5194, hsa-mir-5196, hsa-mir-5197, hsa-mir-519d, hsa-mir-520c, hsa-mir-521-1, hsa-mir-522, hsa-mir-524, hsa-mir-532, hsa-mir-539, hsa-mir-541,
hsa-mir-544a, hsa-mir-545, hsa-mir-548aa-2, hsa-mir-548ac, hsa-mir-548ag-2, hsa-mir-548ah, hsa-mir-548ak, hsa-mir-548al, hsa-mir-548am, hsa-mir-548ap, hsa-mir-548aq, hsa-mir-548ar, hsa-mir-548at, hsa-mir-548au, hsa-mir-548aw, hsa-mir-548ax, hsa-mir-548ay, hsa-mir-548b, hsa-mir-548c, hsa-mir-548d-1, hsa-mir-548d-2, hsa-mir-548e, hsa-mir-548f-1, hsa-mir-548f-3, hsa-mir-548h-2,
hsa-mir-548h-3, hsa-mir-548h-5, hsa-mir-548j, hsa-mir-548k, hsa-mir-548n, hsa-mir-548o-2, hsa-mir-548p, hsa-mir-548q, hsa-mir-548s, hsa-mir-548t, hsa-mir-548u, hsa-mir-548v, hsa-mir-548x, hsa-mir-548x-2, hsa-mir-548z, hsa-mir-550a-1, hsa-mir-550a-2, hsa-mir-550a-3, hsa-mir-550b-1, hsa-mir-550b-2, hsa-mir-551a, hsa-mir-551b, hsa-mir-553, hsa-mir-554, hsa-mir-555,
hsa-mir-556, hsa-mir-5571, hsa-mir-5572, hsa-mir-5579, hsa-mir-5580, hsa-mir-5581, hsa-mir-5582, hsa-mir-5583-2, hsa-mir-5587, hsa-mir-5589, hsa-mir-559, hsa-mir-5590, hsa-mir-561, hsa-mir-562, hsa-mir-563, hsa-mir-564, hsa-mir-567, hsa-mir-568, hsa-mir-5680, hsa-mir-5684, hsa-mir-5687, hsa-mir-5689, hsa-mir-5690, hsa-mir-5691, hsa-mir-5692b,
hsa-mir-5692c-2, hsa-mir-5694, hsa-mir-5696, hsa-mir-5697, hsa-mir-5698, hsa-mir-5699, hsa-mir-570, hsa-mir-5700, hsa-mir-5702, hsa-mir-5703, hsa-mir-5704, hsa-mir-5705, hsa-mir-5707, hsa-mir-5708, hsa-mir-575, hsa-mir-576, hsa-mir-578, hsa-mir-5787, hsa-mir-580, hsa-mir-581, hsa-mir-582, hsa-mir-583, hsa-mir-585, hsa-mir-587, hsa-mir-589,
hsa-mir-590, hsa-mir-592, hsa-mir-595, hsa-mir-600, hsa-mir-601, hsa-mir-603, hsa-mir-604, hsa-mir-605, hsa-mir-606, hsa-mir-6068, hsa-mir-607, hsa-mir-6070, hsa-mir-6073, hsa-mir-6075, hsa-mir-6076, hsa-mir-6077, hsa-mir-6079, hsa-mir-608, hsa-mir-6080, hsa-mir-6081, hsa-mir-6082, hsa-mir-6083, hsa-mir-6084, hsa-mir-6086, hsa-mir-6089-1,
hsa-mir-6089-2, hsa-mir-609, hsa-mir-611, hsa-mir-612, hsa-mir-6124, hsa-mir-6125, hsa-mir-6129, hsa-mir-613, hsa-mir-6133, hsa-mir-614, hsa-mir-615, hsa-mir-616, hsa-mir-6165, hsa-mir-617, hsa-mir-619, hsa-mir-620, hsa-mir-621, hsa-mir-623, hsa-mir-625, hsa-mir-628, hsa-mir-629, hsa-mir-630, hsa-mir-635, hsa-mir-637, hsa-mir-638,
hsa-mir-640, hsa-mir-641, hsa-mir-642a, hsa-mir-642b, hsa-mir-643, hsa-mir-644a, hsa-mir-646, hsa-mir-647, hsa-mir-648, hsa-mir-649, hsa-mir-6499, hsa-mir-6500, hsa-mir-6504, hsa-mir-6506, hsa-mir-6508, hsa-mir-6509, hsa-mir-6510, hsa-mir-6511a-1, hsa-mir-6511a-2, hsa-mir-6511a-3, hsa-mir-6511a-4, hsa-mir-6511b-1, hsa-mir-6511b-2, hsa-mir-6512, hsa-mir-6513,
hsa-mir-6515, hsa-mir-6516, hsa-mir-652, hsa-mir-6529, hsa-mir-653, hsa-mir-655, hsa-mir-656, hsa-mir-657, hsa-mir-660, hsa-mir-661, hsa-mir-663a, hsa-mir-663b, hsa-mir-665, hsa-mir-670, hsa-mir-6715a, hsa-mir-6715b, hsa-mir-6716, hsa-mir-6717, hsa-mir-6718, hsa-mir-6719, hsa-mir-6721, hsa-mir-6726, hsa-mir-6728, hsa-mir-6730, hsa-mir-6731,
hsa-mir-6732, hsa-mir-6733, hsa-mir-6734, hsa-mir-6737, hsa-mir-6738, hsa-mir-6739, hsa-mir-6740, hsa-mir-6742, hsa-mir-6743, hsa-mir-6744, hsa-mir-6745, hsa-mir-6748, hsa-mir-675, hsa-mir-6751, hsa-mir-6753, hsa-mir-6754, hsa-mir-6755, hsa-mir-6756, hsa-mir-6757, hsa-mir-6758, hsa-mir-6759, hsa-mir-6760, hsa-mir-6761, hsa-mir-6762, hsa-mir-6763,
hsa-mir-6765, hsa-mir-6766, hsa-mir-6767, hsa-mir-6768, hsa-mir-6769a, hsa-mir-6770-1, hsa-mir-6770-2, hsa-mir-6770-3, hsa-mir-6771, hsa-mir-6772, hsa-mir-6773, hsa-mir-6774, hsa-mir-6775, hsa-mir-6776, hsa-mir-6777, hsa-mir-6779, hsa-mir-6780a, hsa-mir-6780b, hsa-mir-6781, hsa-mir-6782, hsa-mir-6784, hsa-mir-6785, hsa-mir-6786, hsa-mir-6787, hsa-mir-6789,
hsa-mir-6791, hsa-mir-6793, hsa-mir-6794, hsa-mir-6797, hsa-mir-6798, hsa-mir-6799, hsa-mir-6801, hsa-mir-6803, hsa-mir-6805, hsa-mir-6806, hsa-mir-6808, hsa-mir-6809, hsa-mir-6810, hsa-mir-6811, hsa-mir-6813, hsa-mir-6814, hsa-mir-6815, hsa-mir-6816, hsa-mir-6817, hsa-mir-6818, hsa-mir-6819, hsa-mir-6820, hsa-mir-6821, hsa-mir-6823, hsa-mir-6825,
hsa-mir-6826, hsa-mir-6827, hsa-mir-6828, hsa-mir-6829, hsa-mir-6830, hsa-mir-6833, hsa-mir-6834, hsa-mir-6835, hsa-mir-6836, hsa-mir-6837, hsa-mir-6838, hsa-mir-6842, hsa-mir-6843, hsa-mir-6844, hsa-mir-6845, hsa-mir-6846, hsa-mir-6847, hsa-mir-6848, hsa-mir-6849, hsa-mir-6850, hsa-mir-6852, hsa-mir-6853, hsa-mir-6854, hsa-mir-6859-1, hsa-mir-6859-3,
hsa-mir-6859-4, hsa-mir-6860, hsa-mir-6862-1, hsa-mir-6862-2, hsa-mir-6863, hsa-mir-6864, hsa-mir-6865, hsa-mir-6867, hsa-mir-6868, hsa-mir-6870, hsa-mir-6871, hsa-mir-6872, hsa-mir-6873, hsa-mir-6874, hsa-mir-6875, hsa-mir-6876, hsa-mir-6877, hsa-mir-6878, hsa-mir-6879, hsa-mir-6880, hsa-mir-6882, hsa-mir-6883, hsa-mir-6884, hsa-mir-6886, hsa-mir-6887,
hsa-mir-6888, hsa-mir-6889, hsa-mir-6892, hsa-mir-6893, hsa-mir-6894, hsa-mir-6895, hsa-mir-7-1, hsa-mir-7-3, hsa-mir-708, hsa-mir-7106, hsa-mir-7107, hsa-mir-7108, hsa-mir-7109, hsa-mir-711, hsa-mir-7110, hsa-mir-7111, hsa-mir-7112, hsa-mir-7113, hsa-mir-7150, hsa-mir-7151, hsa-mir-7153, hsa-mir-7155, hsa-mir-7156, hsa-mir-7157, hsa-mir-7158,
hsa-mir-7159, hsa-mir-7160, hsa-mir-7161, hsa-mir-7162, hsa-mir-718, hsa-mir-759, hsa-mir-760, hsa-mir-762, hsa-mir-764, hsa-mir-766, hsa-mir-767, hsa-mir-769, hsa-mir-770, hsa-mir-7703, hsa-mir-7705, hsa-mir-7843, hsa-mir-7844, hsa-mir-7845, hsa-mir-7847, hsa-mir-7848, hsa-mir-7850, hsa-mir-7853, hsa-mir-7854, hsa-mir-7855, hsa-mir-7973-1,
hsa-mir-7973-2, hsa-mir-7974, hsa-mir-7976, hsa-mir-7977, hsa-mir-7978, hsa-mir-8057, hsa-mir-8058, hsa-mir-8059, hsa-mir-8062, hsa-mir-8063, hsa-mir-8064, hsa-mir-8066, hsa-mir-8067, hsa-mir-8069-2, hsa-mir-8070, hsa-mir-8071-1, hsa-mir-8071-2, hsa-mir-8072, hsa-mir-8077, hsa-mir-8078, hsa-mir-8079, hsa-mir-8082, hsa-mir-8083, hsa-mir-8085, hsa-mir-8086,
hsa-mir-8089, hsa-mir-873, hsa-mir-876, hsa-mir-877, hsa-mir-885, hsa-mir-887, hsa-mir-889, hsa-mir-9-1, hsa-mir-9-2, hsa-mir-9-3, hsa-mir-922, hsa-mir-92a-1, hsa-mir-92a-2, hsa-mir-92b, hsa-mir-93, hsa-mir-933, hsa-mir-934, hsa-mir-935, hsa-mir-936, hsa-mir-937, hsa-mir-938, hsa-mir-939, hsa-mir-940, hsa-mir-941-1, hsa-mir-941-2,
hsa-mir-941-3, hsa-mir-941-4, hsa-mir-941-5, hsa-mir-942, hsa-mir-943, hsa-mir-95, hsa-mir-96, hsa-mir-9718, hsa-mir-98, hsa-mir-9851, hsa-mir-9898, hsa-mir-9899, hsa-mir-9900, hsa-mir-9902-2, hsa-mir-9903, hsa-mir-9986, hsa-mir-99a
